PPAR Signaling WP3942
Homo sapiens, Enrichr library WikiPathways 2024 Human

Set type: genes taking part in a curated pathway
Resource: https://www.wikipathways.org/

Genes (68):
APOA2 NR1H3 FABP5 CYP8B1 SCP2 ACSL6 APOC3 ACOX2 GK2 FADS2 GK3 PPARA ACOX3 ACSL1 ACADM ACSBG1 FABP1 SLC27A1 RXRB AQP7 PCK1 UCP1 ACSL5 FABP3 ACOX1
SCD LPL FABP2 APOA1 FABP6 CPT1A ACADL SORBS1 DBI CYP27A1 OLR1 MMP1 RXRA ILK PPARG ACSBG2 SLC27A4 SLC27A5 ANGPTL4 ACAA1 FABP7 RXRG ACSL4 SLC27A2 PDPK1
PLIN1 APOA5 PPARD ME1 CPT1B FABP4 CPT1C PLTP CD36 EHHADH HMGCS2 ADIPOQ CYP7A1 CYP4A11 PCK2 SLC27A6 ACSL3 CPT2
